# DNA catabolic process

Organism: Candida albicans SC5314
Source: Gene Ontology annotations
Aspect: biological process
Evidence codes: IEA electronic annotation

The cellular DNA metabolic process resulting in the breakdown of DNA, deoxyribonucleic acid, one of the two main types of nucleic acid, consisting of a long unbranched macromolecule formed from one or two strands of linked deoxyribonucleotides, the 3'-phosphate group of each constituent deoxyribonucleotide being joined in 3',5'-phosphodiester linkage to the 5'-hydroxyl group of the deoxyribose moiety of the next one.

Genes annotated directly (1):
- CAALFM_C600540WA (uncharacterized protein): acts upstream of or within, IEA

Further genes annotated to more specific terms (1):
- CAALFM_C500280CA (ribonuclease)

Identifier: GO:0006308
Synonyms: DNA breakdown; DNA catabolism; DNA degradation
Parent terms: is a DNA metabolic process; is a nucleic acid catabolic process
Child terms with annotated genes: apoptotic DNA fragmentation (1)
